Human adenovirus 21a 14.2 kDa protein (gene: E4)
Homo sapiens, Enrichr library Virus-Host PPI P-HIPSTer 2020

Set type: human proteins that interact, or are predicted to interact, with a virus or viral protein
Resource: http://phipster.org/

Genes (42):
- APP (amyloid beta precursor protein)
- ARHGEF4 (Rho guanine nucleotide exchange factor 4)
- ARRB2 (arrestin beta 2)
- B2M (beta-2-microglobulin)
- BAG3 (BAG cochaperone 3)
- BRCA1 (BRCA1 DNA repair associated)
- CSNK2A1 (casein kinase 2 alpha 1)
- DUT (deoxyuridine triphosphatase)
- EGFR (epidermal growth factor receptor)
- ELAVL1 (ELAV like RNA binding protein 1)
- EP300 (EP300 lysine acetyltransferase)
- ERVK-9 (endogenous retrovirus group K member 9)
- ESR1 (estrogen receptor 1)
- FN1 (fibronectin 1)
- GRB2 (growth factor receptor bound protein 2)
- ITGA4 (integrin subunit alpha 4)
- KIR3DS1 (killer cell immunoglobulin like receptor, three Ig domains and short cytoplasmic tail 1)
- LILRB1 (leukocyte immunoglobulin like receptor B1)
- LILRB2 (leukocyte immunoglobulin like receptor B2)
- NPM1 (nucleophosmin 1)
- PFAS (phosphoribosylformylglycinamidine synthase)
- RAD23B (RAD23 nucleotide excision repair protein B)
- SFN (stratifin)
- SIRT1 (sirtuin 1)
- SQSTM1 (sequestosome 1)
- SRC (SRC proto-oncogene, non-receptor tyrosine kinase)
- STAT1 (signal transducer and activator of transcription 1)
- STAT3 (signal transducer and activator of transcription 3)
- SUMO1 (small ubiquitin like modifier 1)
- SUMO2 (small ubiquitin like modifier 2)
- TERF1 (telomeric repeat binding factor 1)
- TERF2 (telomeric repeat binding factor 2)
- TRIM28 (tripartite motif containing 28)
- TTN (titin)
- UBC (ubiquitin C)
- VCAM1 (vascular cell adhesion molecule 1)
- YWHAB (tyrosine 3-monooxygenase/tryptophan 5-monooxygenase activation protein beta)
- YWHAE (tyrosine 3-monooxygenase/tryptophan 5-monooxygenase activation protein epsilon)
- YWHAG (tyrosine 3-monooxygenase/tryptophan 5-monooxygenase activation protein gamma)
- YWHAH (tyrosine 3-monooxygenase/tryptophan 5-monooxygenase activation protein eta)
- YWHAQ (tyrosine 3-monooxygenase/tryptophan 5-monooxygenase activation protein theta)
- YWHAZ (tyrosine 3-monooxygenase/tryptophan 5-monooxygenase activation protein zeta)
